phosphatidylinositol 3-kinase complex, class IB
Bos taurus, Gene Ontology annotations

A class I phosphatidylinositol 3-kinase complex that possesses 1-phosphatidylinositol-4-phosphate 3-kinase activity; comprises a catalytic class IB phosphoinositide 3-kinase (PI3K) subunit and an associated regulatory subunit that is larger than, and unrelated to, the p85 proteins present in class IA complexes. Class IB PI3Ks are stimulated by G-proteins and do not interact with the SH2-domain containing adaptors that bind to Class IA PI3Ks.

Identifier: GO:0005944
Synonyms: 1-phosphatidylinositol-4-phosphate 3-kinase, class IB complex; class IB PI3K complex; phosphoinositide 3-kinase complex, class IB
Parent terms: is a phosphatidylinositol 3-kinase complex, class I
Aspect: cellular component
Evidence codes: IBA biological aspect of ancestor; IEA electronic annotation

Genes annotated directly (3):
- PIK3CA (phosphatidylinositol-4,5-bisphosphate 3-kinase catalytic subunit alpha): part of, IBA
- PIK3R5 (phosphoinositide-3-kinase regulatory subunit 5): part of, IEA
- PIK3R6 (phosphoinositide-3-kinase regulatory subunit 6): part of, IEA
